Organism: Rattus norvegicus
Source: Gene Ontology annotations
Aspect: molecular function
Evidence codes: IBA biological aspect of ancestor; IEA electronic annotation; ISO sequence orthology; ISS sequence or structural similarity

Genes annotated directly (3):
- Nmrk1: enables, IEA; ISS; IBA; ISO
- Nmrk2: enables, IEA; ISO
- Uprt (uracil phosphoribosyltransferase homolog): enables, IBA

GO term: ribosylnicotinamide kinase activity
Catalysis of the reaction: beta-nicotinamide D-riboside + ATP = beta-nicotinamide D-ribonucleotide + ADP + H+.
Identifier: GO:0050262
Synonyms: nicotinamide riboside kinase activity
Parent terms: is a kinase activity; is a phosphotransferase activity, alcohol group as acceptor
